Organism: Mus musculus
Source: miEAA, NPInter mature

microRNAs (2):
- mmu-miR-142a-3p
- mmu-miR-7002-3p

microRNA set: NONMMUG032819
